# peptidoglycan catabolic process

Organism: Homo sapiens
Source: Gene Ontology annotations
Aspect: biological process
Evidence codes: IEA electronic annotation

The chemical reactions and pathways resulting in the breakdown of peptidoglycans, any of a class of glycoconjugates found in bacterial cell walls and consisting of long glycan strands of alternating residues of beta-(1,4) linked N-acetylglucosamine and N-acetylmuramic acid, cross-linked by short peptides.

Genes annotated directly: involved in, IEA (6):
- LYG1 (lysozyme g1)
- LYG2 (lysozyme g2)
- PGLYRP1 (peptidoglycan recognition protein 1)
- PGLYRP2 (peptidoglycan recognition protein 2)
- PGLYRP3 (peptidoglycan recognition protein 3)
- PGLYRP4 (peptidoglycan recognition protein 4)

Identifier: GO:0009253
Synonyms: murein catabolic process; murein catabolism; peptidoglycan breakdown; peptidoglycan catabolism; peptidoglycan degradation
Parent terms: is a peptidoglycan metabolic process; is a glycosaminoglycan catabolic process
